Organism: Caenorhabditis elegans
Source: Alliance of Genome Resources disease annotations
Further genes annotated only to more specific terms: 1052
Evidence codes: IEA electronic annotation

Associated genes (68):
- sli-1 (E3 ubiquitin-protein ligase CBL): marker via orthology, IEA based on Cbl (Rno), Cblb (Rno)
- acr-8 (AcetylCholine Receptor): marker via orthology, IEA based on Chrna5 (Rno)
- ZK697.8 (putative 5-hydroxyisourate hydrolase ZK697.8): implicated via orthology, IEA based on TTR (Hsa)
- unc-63 (Acetylcholine receptor subunit alpha-type unc-63): marker via orthology, IEA based on Chrna5 (Rno)
- cat-4 (GTP cyclohydrolase 1): implicated via orthology, IEA based on Gch1 (Rno)
- clp-6 (Calpain catalytic domain-containing protein): marker via orthology, IEA based on Capn2 (Rno)
- Y38H6C.8 (C-type lectin domain-containing protein): marker via orthology, IEA based on Reg3b (Rno)
- lip-1 (Dual specificity protein phosphatase lip-1): marker via orthology, IEA based on DUSP1 (Hsa)
- aqp-7 (Aquaporin-9): implicated via orthology, IEA based on Aqp9 (Rno)
- kvs-5 (BTB domain-containing protein): marker via orthology, IEA based on Kcnb1 (Rno)
- F56A4.3 (GST N-terminal domain-containing protein): implicated via orthology, IEA based on GSTP1 (Hsa)
- unc-44 (AO66 ankyrin;Ankyrin-2;Trans-sialidase;UNC-44;ZU5 domain-containing protein): marker via orthology, IEA based on Ank3 (Rno)
- ver-3 (Tyrosine-protein kinase receptor ver-3): marker via orthology, IEA based on Kdr (Rno)
- kvs-4 (BTB domain-containing protein;putative voltage-gated potassium channel subunit kvs-4): marker via orthology, IEA based on Kcnb1 (Rno)
- zmp-5 (Peptidase metallopeptidase domain-containing protein): marker via orthology, IEA based on Mmp3 (Rno)
- wrt-4 (Warthog protein 4 N-product): marker via orthology, IEA based on Shh (Rno)
- rnt-1 (Runt-related transcription factor rnt-1): marker via orthology, IEA based on Runx2 (Rno)
- gst-25 (Glutathione S-transferase): implicated via orthology, IEA based on GSTP1 (Hsa)
- gst-41 (glutathione transferase): implicated via orthology, IEA based on GSTP1 (Hsa)
- hog-1 (HintN domain-containing protein): marker via orthology, IEA based on Shh (Rno)
- tol-1 (TIR domain-containing protein): marker via orthology, IEA based on Tlr4 (Rno)
- grd-1 (Ground-like domain-containing protein): marker via orthology, IEA based on Shh (Rno)
- lad-2 (Ig-like domain-containing protein;Neuroglian): marker via orthology, IEA based on Chl1 (Rno) | implicated via orthology, IEA based on Chl1 (Rno), L1cam (Rno)
- ser-7 (G-protein coupled receptors family 1 profile domain-containing protein): marker via orthology, IEA based on Htr7 (Rno)
- unc-70 (Spectrin beta chain): implicated via orthology, IEA based on SPTBN4 (Hsa)
- grk-2 (G protein-coupled receptor kinase 2): marker via orthology, IEA based on Grk2 (Rno)
- F56A4.4 (GST N-terminal domain-containing protein): implicated via orthology, IEA based on GSTP1 (Hsa)
- gst-1 (Glutathione S-transferase P): implicated via orthology, IEA based on GSTP1 (Hsa)
- vab-1 (Ephrin receptor 1): marker via orthology, IEA based on Ephb2 (Rno)
- R09H10.3 (putative 5-hydroxyisourate hydrolase R09H10.3): implicated via orthology, IEA based on TTR (Hsa)
- cpz-1 (Cathepsin Z-1): marker via orthology, IEA based on Ctsz (Rno)
- aqp-2 (Aquaporin-9): implicated via orthology, IEA based on Aqp9 (Rno)
- gst-10 (Glutathione S-transferase P 10;glutathione transferase): implicated via orthology, IEA based on GSTP1 (Hsa)
- unc-38 (Acetylcholine receptor subunit alpha-type unc-38): marker via orthology, IEA based on Chrna5 (Rno)
- clp-3 (Calpain catalytic domain-containing protein): marker via orthology, IEA based on Capn2 (Rno)
- ver-4 (Tyrosine-protein kinase receptor ver-4): marker via orthology, IEA based on Kdr (Rno)
- dgn-2 (Peptidase S72 domain-containing protein): marker via orthology, IEA based on Dag1 (Rno)
- polg-1 (DNA-directed DNA polymerase): implicated via orthology, IEA based on MIP1 (Sce)
- trpa-1 (Ion transport domain-containing protein;Transient receptor potential cation channel subfamily A member 1 homolog): marker via orthology, IEA based on Trpa1 (Rno)
- hsp-3 (Heat shock 70 kDa protein C): marker via orthology, IEA based on Hspa5 (Rno)
- dop-1 (Dopamine receptor 1): marker via orthology, IEA based on Drd1 (Rno)
- src-2 (Tyrosine protein-kinase src-2): marker via orthology, IEA based on Src (Rno)
- zmp-6 (Peptidase metallopeptidase domain-containing protein): marker via orthology, IEA based on Mmp3 (Rno), Mmp7 (Rno)
- hsp-4 (Endoplasmic reticulum chaperone BiP homolog;Heat shock 70 kDa protein D): marker via orthology, IEA based on Hspa5 (Rno)
- aqp-3 (Aquaporin-3): implicated via orthology, IEA based on Aqp9 (Rno)
- hsp-90 (Heat shock protein 90): marker via orthology, IEA based on Hsp90aa1 (Rno)
- nmy-2 (Myosin-11): implicated via orthology, IEA based on MYH14 (Hsa)
- clp-7 (Calpain catalytic domain-containing protein): marker via orthology, IEA based on Capn2 (Rno)
- clp-1 (Calpain clp-1): marker via orthology, IEA based on Capn2 (Rno)
- aqp-1 (Aquaporin): implicated via orthology, IEA based on Aqp9 (Rno)
- grd-2 (Ground-like domain-containing protein): marker via orthology, IEA based on Shh (Rno)
- src-1 (Tyrosine protein-kinase src-1): marker via orthology, IEA based on Src (Rno)
- Y45G12C.3 (GST N-terminal domain-containing protein): implicated via orthology, IEA based on GSTP1 (Hsa)
- grd-11 (GRounDhog (hedgehog-like family)): marker via orthology, IEA based on Shh (Rno)
- octr-1 (G-protein coupled receptors family 1 profile domain-containing protein): marker via orthology, IEA based on Adra2a (Rno)
- dop-2 (Dopamine receptor 2): marker via orthology, IEA based on Drd2 (Rno)
- wrt-7 (Warthog protein 1): marker via orthology, IEA based on Shh (Rno)
- pde-4 (Phosphodiesterase;putative 3',5'-cyclic-AMP phosphodiesterase pde-4): implicated via orthology, IEA based on Pde4b (Rno) | marker via orthology, IEA based on Pde4a (Rno), Pde4d (Rno)
- let-23 (Receptor tyrosine-protein kinase let-23;receptor protein-tyrosine kinase): implicated via orthology, IEA based on Erbb2 (Rno)
- nmy-1 (Myosin-11): implicated via orthology, IEA based on MYH14 (Hsa)
- F53E2.2 (Actin-depolymerizing factor 1): marker via orthology, IEA based on Cfl1 (Rno)
- gst-23 (Glutathione S-transferase): implicated via orthology, IEA based on GSTP1 (Hsa)
- clp-4 (Calpain clp-4): marker via orthology, IEA based on Capn2 (Rno)
- aqp-8 (Aquaporin-9): implicated via orthology, IEA based on Aqp9 (Rno)
- clec-86 (C-type lectin domain-containing protein): marker via orthology, IEA based on Reg3b (Rno)
- dgn-1 (Dystroglycan 1): marker via orthology, IEA based on Dag1 (Rno)
- cpz-2 (cathepsin X): marker via orthology, IEA based on Ctsz (Rno)
- ver-1 (Protein ver-1): marker via orthology, IEA based on Kdr (Rno)

Disease: peripheral nervous system disease
A nervous system disease that affects the peripheral nervous system.
Identifier: DOID:574
Synonyms: peripheral nerve disease; peripheral nerve diseases; peripheral nervous system diseases; Peripheral Nervous System Disorders; PNS (peripheral nervous system) diseases; PNS Disease
Parent terms: is a nervous system disease
Child terms with annotated genes: autoimmune disease of peripheral nervous system (42); mitochondrial DNA depletion syndrome 6 (2); Harel-Yoon syndrome (1); leprosy (11); autonomic nervous system disease (21); mononeuropathy (104); peripheral nervous system neoplasm (83); polyneuropathy (58); neuritis (111); radiculopathy (1); nerve compression syndrome (3); neuropathy (1037); Inherited Peripheral Neuropathy (2); Amyloid Neuropathies (4); Congenital Pain Insensitivity (1); diabetic neuropathy (36)
